Secretory breast carcinoma
Homo sapiens, Enrichr library Rare Diseases GeneRIF ARCHS4 Predictions

Set type: genes associated with a disease
Resource: https://www.ncbi.nlm.nih.gov/gene/about-generif

Genes (200):
LAMA3 FXYD3 GAL3ST2 EVPL NCOR2 MUC20 TMEM94 SPDYE2B ST14 DUOXA1 ZMIZ2 IGSF9 PLEKHG5 SLC44A4 SCGB1D2 CARD10 ABCA12 GJB2 MUC5B ELF3 CWH43 GJB5 HR COL7A1 FERMT1
FOXP4 SACK1E SACK1F MYH14 CYP4F23P ESRP2 MYO15B CIC ANO1 TBC1D3L KRT14 ABCC3 ATP8B1 SFN CNOT12 INAVA FAT2 TNS4 DSG3 SPDYE15 NPIPB5 RAI1 PLXNB1 COL17A1 TBC1D8
REG4 TJP3 CDC42BPG AC138969.4 PPIP5K1 CLCA4 AC069513.1 GALNT3 DSP ARHGEF34P TNRC18 PKP1 CLMN RP11-958N24.1 PLXNB2 PROM2 SHROOM3 CERS3 RRBP1 DSC3 CAPN8 FAM3D GPR87 PPL PKP3
FUT3 SDC1 NUTM2HP ELMO3 CAPN9 MFSD6 PERP SERPINB13 CDH3 SPINT1 CLCA2 CAPN5 CELSR1 KRT17 CT47A12 RAB25 CGN CDH1 ZBTB7C LAMC2 CEACAM5 PRSS22 USP17L11 USP17L20 MLPH
MISP ITPR3 SH3PXD2A SEMA4B IRF6 ALS2CL KRT15 MYO5B CASKIN2 EHF MST1R ELOA3DP TRPM4 CASZ1 DDR1 DUX4 ATP2C2 ADGRF4 DSC2 EPS8L2 PKD1P1 RP11-497H16.5 SPDYE2 USP17L6P MYO1D
RP11-231C14.4 KRT6B KIAA1217 CBLC SACK1B CTNND1 TACSTD2 PTPRF TRIM29 NBPF19 RBM47 VILL CAPNS2 ITGB4 NECTIN4 AC011330.5 KLF5 ARHGEF16 CNKSR1 LLGL2 USP17L22 CLDN1 SERPINB5 NPIPB3 CREB3L1
AQP3 IFFO2 PLEKHS1 MINK1 DUOX1 PTPRK POF1B FCGBP SPDYE10 NPIPA1 NHSL3 KRT5 NUTM2D ELOA3BP HID1 GRHL2 CEP170B ERN2 PLCH2 TINAGL1 BAIAP2L1 MUC3A COL16A1 NUTM2B INF2
KIAA1671 B3GNT3 ZNF750 SCNN1A GJB3 LAD1 SACK1H WDR90 REXO1L6P ARHGEF35 PKD1 AGR3 RP11-274B21.2 LAMB3 TSPAN1 RP11-1212A22.1 PPP1R1B ARHGEF5 NBPF10 SERINC2 MROH1 NECTIN1 BICDL2 NUTM2A JUP
